fertilized egg
Danio rerio, FishEnrichr library Phenotype GeneRIF Predicted zscore

Set type: genes predicted for the term from their co-expression with genes already linked to it

Genes (92):
- esco2 (establishment of sister chromatid cohesion N-acetyltransferase 2)
- cdc6 (cell division cycle 6 homolog (S. cerevisiae))
- sall4 (spalt-like transcription factor 4)
- ssrp1a (structure specific recognition protein 1a)
- gbx1 (gastrulation brain homeobox 1)
- sox11b (SRY-box transcription factor 11b)
- atp2b1a (ATPase plasma membrane Ca2+ transporting 1a)
- cdc25b (cell division cycle 25B)
- her5 (hairy-related 5)
- hcfc1a (host cell factor C1a)
- gdf3 (growth differentiation factor 3)
- slc43a1a (solute carrier family 43 member 1a)
- ctcf (CCCTC-binding factor (zinc finger protein))
- asb11 (ankyrin repeat and SOCS box containing 11)
- bmp7a (bone morphogenetic protein 7a)
- eve1 (even-skipped-like1)
- etv4 (ETS variant transcription factor 4)
- elavl1a (ELAV like RNA binding protein 1a)
- aurka (aurora kinase A)
- fzd7b (frizzled class receptor 7b)
- zic2b (zic family member 2 (odd-paired homolog, Drosophila) b)
- snu13b (SNU13 homolog, small nuclear ribonucleoprotein b (U4/U6.U5))
- akap12b (A-kinase anchoring protein 12b)
- snai1a (snail family zinc finger 1a)
- wnt11 (wingless-type MMTV integration site family, member 11)
- mapk14a (mitogen-activated protein kinase 14a)
- etv5b (ETS variant transcription factor 5b)
- wdr43 (WD repeat domain 43)
- nipblb (NIPBL cohesin loading factor b)
- cnot8 (CCR4-NOT transcription complex, subunit 8)
- tp53 (tumor protein p53)
- sae1 (SUMO1 activating enzyme subunit 1)
- porcnl (porcupine O-acyltransferase like)
- sp1 (sp1 transcription factor)
- kri1 (KRI1 homolog)
- ezh2 (enhancer of zeste 2 polycomb repressive complex 2 subunit)
- stm (starmaker)
- ttk (ttk protein kinase)
- pnrc2 (proline-rich nuclear receptor coactivator 2)
- dhx16 (DEAH-box helicase 16)
- dkc1 (dyskerin pseudouridine synthase 1)
- bms1 (BMS1 ribosome biogenesis factor)
- mych (myelocytomatosis oncogene homolog)
- dtl (denticleless E3 ubiquitin protein ligase adapter)
- cdt1 (chromatin licensing and DNA replication factor 1)
- ror2 (receptor tyrosine kinase-like orphan receptor 2)
- vgll4l (vestigial like 4 like)
- ncapd2 (non-SMC condensin I complex, subunit D2)
- rac1a (Rac family small GTPase 1a)
- nucleolin (nucleolin multifunctional protein)
- bmp2b (bone morphogenetic protein 2b)
- cxcr4a (C-X-C motif chemokine receptor 4a)
- apela (apelin receptor early endogenous ligand)
- fdx1 (ferredoxin 1)
- id1 (inhibitor of DNA binding 1, HLH protein)
- hdac1 (histone deacetylase 1)
- nanog (nanog homeobox)
- sfrp1a (secreted frizzled-related protein 1a)
- dvl2 (dishevelled segment polarity protein 2)
- gsc (goosecoid)
- brd2a (bromodomain containing 2a)
- ddx27 (DEAD-box helicase 27)
- desi2 (desumoylating isopeptidase 2)
- ncaph (non-SMC condensin I complex, subunit H)
- smad5 (SMAD family member 5)
- cyp26a1 (cytochrome P450 family 26 subfamily A member 1)
- med27 (mediator complex subunit 27)
- pou5f3 (POU domain, class 5, transcription factor 3)
- tdgf1 (teratocarcinoma-derived growth factor 1)
- smarca4a (SWI/SNF related BAF chromatin remodeling complex subunit ATPase 4a)
- fbl (fibrillarin rRNA 2'-O-methyltransferase)
- vox (ventral homeobox)
- foxi1 (forkhead box i1)
- ccnd1 (cyclin D1)
- uhrf1 (ubiquitin-like with PHD and ring finger domains 1)
- ddx39ab (DExD-box helicase 39Ab)
- her1 (hairy-related 1)
- tbxta (T-box transcription factor Ta)
- has2 (hyaluronan synthase 2)
- noto (notochord homeobox)
- snw1 (SNW domain containing 1)
- rrm2 (ribonucleotide reductase M2 polypeptide)
- vrtn (vertebrae development associated)
- pnn (pinin, desmosome associated protein)
- sox3 (SRY-box transcription factor 3)
- arf5 (ADP-ribosylation factor 5)
- rbmx (RNA binding motif protein X-linked)
- prrc1 (proline-rich coiled-coil 1)
- tbx16 (T-box transcription factor 16)
- her7 (hairy and enhancer of split related-7)
- chd7 (chromodomain helicase DNA binding protein 7)
- leo1 (LEO1 component of Paf1/RNA polymerase II complex)
